Organism: Homo sapiens
Source: ChEA3 tissue library, endocrine glands
Content: genes co-expressed with the factor in samples of this tissue

Co-expressed genes (300):
CNPY3, USH1C, RAC1, DNAI1, BAP1, GORASP2, SUGCT, B4GAT1, C10orf95, EIF5B, DBNDD1, PRRX2, LRRC46, TMEM109, RNF167, FH, NAA80, TPI1P1, RP11-149F8.3, RP11-307L3.2, DDX11L2, RLN2, RPSAP18, TRIM16, CFAP410,
BCAT2, DDX50, SLC8A3, C22orf46P, HNRNPA1L2, ZNF213, FBXO47, MCTS2, NPM1P35, TCP11, DHRS13, TLE6, PRG4, GNB2, PCDHB5, IMPACT, CYSRT1, HNRNPA3P12, TMEM219, DRGX, SYNGR4, OR13C3, RNF135, PXDNL, GNMT,
RP5-1107A17.2, OR3A1, GARIN1B, HERC2P7, PCDHB17P, HMGA1P3, OR8B6P, HORMAD2, RP11-560B16.5, MTMR8, RPS24P17, AAMP, UCKL1, RP11-1072N2.2, SPO11, RPL12P34, RP11-129B9.1, RP11-366M4.17, FHP1, RPS3AP1, RP11-123M21.2, AC098831.4, SNX17, PAX3, RP11-266L9.1,
ACTG1P19, RP11-138H8.4, SEC11A, RP11-295H24.3, RP13-580B18.2, RPL23AP62, MARCHF5, ENSAP1, COPS6, DDX50P2, RP3-514P16.1, NOC4L, TNNI3K, OR8B7P, RP11-6B6.3, SYT11, SKOR1, RP11-65N13.6, RP11-467L19.8, C3orf18, GABARAPL3, CXorf58, TP73, KLRG2, EFNA4,
NAXE, HSPD1P11, CKLF-CMTM1, TEN1, RP11-603B24.1, DDRGK1, RAD51AP2, RANP4, PTPMT1, FAUP2, SMC1B, RP11-277P12.6, KRABD1, RPS16, KHK, DNMT3L, RPS15AP12, SLC25A11, TTLL4, KEAP1, AL592183.1, SYCP2, AC026248.1, POLR3H, NANOGP1,
NSMCE1, NEIL2, ABHD4, CIROZ, GTF3C2, DNAJC5G, HADH, TFEB, CH17-5A7.1, LMF2, TRAPPC1, ARPC5L, RPL23AP28, CAPZB, YJU2, DBN1, TMEM39A, TAFA3, RP3-399J4.2, DRC7, MGAT4EP, TRADD, PDK2, KRI1, CFAP210,
PTPA, JOSD2, TP63, SLC22A3, SPATA22, CCDC92, ZDHHC22, PRKCSH, MMP24OS, PCDHB18P, RRP1B, GPS1, LINC00933, RUNX3, EEFSEC, IL12B, CCDC124, TMED9, CUEDC2, EIF3I, ING4, AC108039.1, TEN1-CDK3, RP5-828K20.1, HOXD10,
ETFDH, C1QBP, RTF2, TPM3P9, TNIP2, DYNC1I1, ZNF777, REEP1, PAGE2B, AGTRAP, IWS1, POLL, UBXN6, ZNF775, EGLN3, LEP, SMPD1, RP11-349N19.2, SUGT1P2, FBXO45, SMG8, RBM8B, RPL5P12, HS1BP3, FLG2,
RPS4XP9, UBE2M, MAPKAPK3, AL928654.7, ABLIM2, AADAT, ATP6V0C, ACSM6, PRRG2, LAMB4, RPL28, SLC9A3, COASY, SPMIP4, G6PC3, NT5C, DDX41, EFNA3, RPS24P13, ENOX1, RTCA, SELENOS, SLC29A3, NAPRT, GSTP1,
TSEN34, TCEA2, VIL1, SHC1P2, ZNF354C, FHIT, RP11-257K9.8, ZNF444, RDH11, PHLDA3, SERPINB1, DDX54, CCNC, GLIS2, DCAF7, RAD23A, RNF187, WFIKKN2, ZNF223, GLOD5, CCDC61, DPEP3, SHKBP1, CYLC2, RPSAP29,
SPEF1, GCHFR, PRR16, RP11-567M21.3, RPSAP74, GIPC1, ARHGAP1, PRAME, HDDC2, CDIP1, MAP7D1, TMEM59, GCAT, KDELR1, DPH7, RP11-177B4.1, PEX14, POP5, NRGN, FOXS1, DNAAF19, ZNF346, RAB2A, PYCR2, ANP32BP3,
WBP2, PAF1, ARAF, RPL6P25, BCOR, SGF29, RP11-592N21.1, RP1-130H16.18, AC008686.1, CHRNE, MYDGF, PARD6A, ZNF395, DALRD3, HYI, ARHGAP42P5, GMDS, LRRC37A9P, MACROH2A2, LRRC23, FMNL1, ARPC4-TTLL3, PPM1J, CCR6, AURKC

Transcription factor: CREB3 (cAMP responsive element binding protein 3)
